Therapeutic Target Database, clinical trial target

Drugs by highest clinical status
Phase 2: Abituzumab
Phase 1: IMGN-388
Terminated: SB-223245 (inhibitor)
Investigative: G(D-Pen)-G-H-R-G-D-L-R-C-A (inhibitor); NAVPNLRGDLQVLAQKVART (inhibitor); C[RGDf-(3S)-Carboxymorpholine] (inhibitor); C[RGDf-(3R)-Carboxymorpholine] (inhibitor); C(RGDfF) (inhibitor); Ac-Asp-Arg-Leu-Asp-Ser-OH (inhibitor); C[-Arg-Gly-Asp-Acpca21-] (inhibitor); C-[-Arg-Gly-Asp-Acpca32-] (inhibitor); Cyclo-[-Arg-Gly-Asp-Amp22-] (inhibitor); Cyclo-[-Arg-Gly-Asp-Amp21-] (inhibitor); Cypate-[(RGD)2-NH2]2 (inhibitor); C[-Arg-Gly-Asp-Acpca35-] (inhibitor); C[RGDf-(S)-alpha-TfmV] (inhibitor); Cyclo-[-Arg-Gly-Asp-Amp26-] (inhibitor); E[c(RGDyK)]2 (inhibitor); C-[-Arg-Gly-Asp-Acpca30-] (inhibitor); C[-Arg-Gly-Asp-Acpca36-] (inhibitor); Gly-Arg-Gly-Asp-Ser (inhibitor); Cyclo-[-Arg-Gly-Asp-Amp25-] (inhibitor); C(RGDfMeF) (inhibitor); C[RGDf-(R)-alpha-TfmV] (inhibitor); C(Arg-Gly-Asp-D-Phe-Val) (inhibitor); C-[-Arg-Gly-Asp-Acpca31-] (inhibitor); RGDechi (inhibitor); Cyclo(RGDfV) (control) (inhibitor); C[RGDf-(R)-N-Me-alpha-TfmF] (inhibitor); ISONIPECOTAMIDE (inhibitor); C[RGDf-(S)-alpha-TfmF] (inhibitor); CYCLORGDFV (inhibitor); Cyclo-[-Arg-Gly-Asp-Amp28-] (inhibitor); E[c(RGDyK)]2-PTX conjugate (inhibitor); Cypate-[(RGD)3-NH2]1 (inhibitor); C[-Arg-Gly-Asp-Acpca19-] (inhibitor); Gly-Arg-Gly-Asp-Ser-Pro-Lys (inhibitor); C[RGDf-(R)-alpha-TfmF] (inhibitor); C[RGDf-(S)-N-Me-alpha-TfmF] (inhibitor); Cypate-[(RGD)4-NH2]2 (inhibitor); C[-Arg-Gly-Asp-Acpca34-] (inhibitor); Cyclo-[-Arg-Gly-Asp-Amp24-] (inhibitor); Cypate-[(RGD)2-NH2]1 (inhibitor); N-(3,5-dichlorophenyl)imidodicarbonimidic diamide (inhibitor); C[-Arg-Gly-Asp-Acpca22-] (inhibitor); ST-1646 (inhibitor); Cyclo[RGDfK(cypate)] (inhibitor); Cyclo-[-Arg-Gly-Asp-Amp27-] (inhibitor); C[RGD-(R)-alpha-TfmfV] (inhibitor); C-[-Arg-Gly-Asp-Acpca33-] (inhibitor); Cypate-[(RGD)3-NH2]2 (inhibitor); C[RGD-(S)-alpha-TfmfV] (inhibitor); C[-Arg-Gly-Asp-Acpca20-] (inhibitor); C[RGDf-(S,R)-alpha-Dfm-F] (inhibitor); AcDRGDS (inhibitor); Cypate-[(RGD)4-NH2]1 (inhibitor); Cyclo-[-Arg-Gly-Asp-Amp23-] (inhibitor); SB-265123 (inhibitor); C(-GRGDfL-) (inhibitor)

Function: The alpha-V (ITGAV) integrins are receptors for vitronectin, cytotactin, fibronectin, fibrinogen, laminin, matrix metalloproteinase-2, osteopontin, osteomodulin, prothrombin, thrombospondin and vWF. They recognize the sequence R-G-D in a wide array of ligands. ITGAV:ITGB3 binds to fractalkine (CX3CL1) and may act as its coreceptor in CX3CR1-dependent fractalkine signaling. ITGAV:ITGB3 binds to NRG1 (via EGF domain) and this binding is essential for NRG1-ERBB signaling. ITGAV:ITGB3 binds to FGF1 and this binding is essential for FGF1 signaling. ITGAV:ITGB3 binds to FGF2 and this binding is essential for FGF2 signaling. ITGAV:ITGB3 binds to IGF1 and this binding is essential for IGF1 signaling. ITGAV:ITGB3 binds to IGF2 and this binding is essential for IGF2 signaling. ITGAV:ITGB3 binds to IL1B and this binding is essential for IL1B signaling. ITGAV:ITGB3 binds to PLA2G2A via a site (site 2) which is distinct from the classical ligand-binding site (site 1) and this induces integrin conformational changes and enhanced ligand binding to site 1. ITGAV:ITGB3 and ITGAV:ITGB6 act as a receptor for fibrillin-1 (FBN1) and mediate R-G-D-dependent cell adhesion to FBN1. Integrin alpha-V/beta-6 or alpha-V/beta-8 (ITGAV:ITGB6 or ITGAV:ITGB8) mediates R-G-D-dependent release of transforming growth factor beta-1 (TGF-beta-1) from regulatory Latency-associated peptide (LAP), thereby playing a key role in TGF-beta-1 activation.
Class: Integrin
Synonyms: Vitronectin receptor subunit alpha; Vitronectin receptor alpha subunit; Vitronectin receptor; VTNR; VNRA; MSK8; CD51 antigen; CD51
Gene: ITGAV
Target: Integrin alpha-V (ITGAV)
